Organism: Caenorhabditis elegans
Source: WormEnrichr library PPI Hubs BioGRID 2018
Set type: interaction partners of the named gene

Genes (9):
- mrg-1 (Mortality factor related protein 1)
- npp-11 (Nsp1_C domain-containing protein)
- uso-1 (Uso1_p115_head domain-containing protein)
- vbh-1 (RNA helicase)
- lmn-1 (Lamin-1)
- csn-5 (COP9 signalosome complex subunit 5)
- chc-1 (putative clathrin heavy chain 1)
- atn-1 (Alpha-actinin, sarcomeric)
- imb-2 (Importin N-terminal domain-containing protein)

Gene list: npp-1
